Organism: Homo sapiens
Source: Harmonizome dataset Pathway Commons Protein-Protein Interactions
Set type: interacting protein
Association: protein-protein associations from low-throughput or high-throughput protein-protein interaction data
Measurement: association by data aggregation

Genes (27):
- CCNI (cyclin I)
- HNF4A (hepatocyte nuclear factor 4 alpha)
- IL18R1 (interleukin 18 receptor 1)
- IL1A (interleukin 1 alpha)
- IL1B (interleukin 1 beta)
- IL1R1 (interleukin 1 receptor type 1)
- IL1R2 (interleukin 1 receptor type 2)
- IRAK1 (interleukin 1 receptor associated kinase 1)
- IRAK3 (interleukin 1 receptor associated kinase 3)
- KPNA1 (karyopherin subunit alpha 1)
- MARCHF8 (membrane associated ring-CH-type finger 8)
- MC4R (melanocortin 4 receptor)
- MYD88 (MYD88 innate immune signal transduction adaptor)
- NFKB1 (nuclear factor kappa B subunit 1)
- PIK3R1 (phosphoinositide-3-kinase regulatory subunit 1)
- PRKCI (protein kinase C iota)
- PRPF40A (pre-mRNA processing factor 40A)
- RAC1 (Rac family small GTPase 1)
- RELA (RELA proto-oncogene, NF-kB subunit)
- SIRPA (signal regulatory protein alpha)
- SMAD2 (SMAD family member 2)
- STAT3 (signal transducer and activator of transcription 3)
- TICAM2 (TIR domain containing adaptor molecule 2)
- TOLLIP (toll interacting protein)
- TRAF3 (TNF receptor associated factor 3)
- TRAF6 (TNF receptor associated factor 6)
- UBC (ubiquitin C)

Gene list: IL1RAP
interleukin 1 receptor accessory protein. Interleukin 1 induces synthesis of acute phase and proinflammatory proteins during infection, tissue damage, or stress, by forming a complex at the cell membrane with an interleukin 1 receptor and an accessory protein. This gene encodes the interleukin 1 receptor accessory protein. The protein is a necessary part of the interleukin 1 receptor complex which initiates signalling events that result in the activation of interleukin 1-responsive genes. Alternative splicing of this gene results in two transcript variants encoding two different isoforms, one membrane-bound and one soluble. The ratio of soluble to membrane-bound forms increases during acute-phase induction or stress. [provided by RefSeq, Nov 2009] (NCBI Entrez Gene Database, 3556)
Link: http://www.ncbi.nlm.nih.gov/gene/3556
